# regulation of mitotic cytokinesis

Organism: Schizosaccharomyces pombe
Source: Gene Ontology annotations
Aspect: biological process
Evidence codes: EXP inferred from experiment; IBA biological aspect of ancestor; IEA electronic annotation; IGI genetic interaction; IMP mutant phenotype

Any process that modulates the frequency, rate or extent of mitotic cytokinesis.

Genes annotated directly (10):
- ark1 (aurora kinase): involved in, IMP PMID:11950927
- bir1 (survivin Bir1): involved in, IMP PMID:19570910
- cdc11 (SIN component scaffold protein cdc11): involved in, IMP PMID:1527180; IBA
- cdc14 (SIN component Cdc14): involved in, EXP PMID:10775265; IBA
- etd1 (Spg1-binding protein Etd1): involved in, IGI with spg1 PMID:19736319; IEA
- its3 (1-phosphatidylinositol-4-phosphate 5-kinase): involved in, IMP PMID:10950958
- pic1 (INCENP-like protein Pic1): involved in, IMP PMID:11950927
- pom2 (DYRK family protein kinase Pom2): involved in, IMP PMID:22174761
- ppb1 (calcium-dependent serine/threonine protein phosphatase calcineurin catalytic subunit Ppb1): involved in, IMP PMID:10950958
- sid1 (PAK-like GC kinase Sid1): involved in, EXP PMID:10775265; IMP PMID:9649519

Further genes annotated to more specific terms (24):
- pck1 (protein kinase C (PKC)-like Pck1)
- sid2 (serine/threonine protein kinase (NDR family) Sid2)
- cdc2 (cyclin-dependent protein kinase Cdk1/Cdc2)
- gef1 (RhoGEF for Cdc42 (Gef1))
- rgf3 (RhoGEF for Rho1, Rgf3)
- ppk18 (serine/threonine protein kinase Ppk18)
- clp1 (Cdc14 family protein phosphatase Clp1)
- pom1 (DYRK family cell polarity protein kinase Pom1)
- plo1 (Polo kinase Plo1)
- sty1 (mitogen-activated protein kinase Sty1)
- shk1 (PAK-like kinase Shk1)
- igo1 (serine/threonine protein phosphatase inhibitor Igo1)
- scd1 (RhoGEF Scd1)
- pmk1 (MAP kinase Pmk1)
- mob1 (Sid2-Mob1 kinase complex regulatory subunit Mob1)
- spg1 (GTPase Spg1)
- cdc7 (serine/threonine protein kinase SIN pathway Cdc7)
- sds23 (protein sds23)
- rho1 (Rho family GTPase Rho1)
- pdk1 (serine/threonine protein kinase Ppk21/Pdk1)
- cdc16 (two-component GAP Cdc16)
- kin1 (MARK/PAR-1 kinase Kin1)
- rga7 (Rho-type GTPase-activating protein Rga7)
- byr4 (two-component GAP Byr4)

Identifier: GO:1902412
Synonyms: regulation of cytokinesis after mitosis
Parent terms: is a regulation of cytokinesis
Regulates: regulates mitotic cytokinesis
Child terms with annotated genes: negative regulation of mitotic cytokinesis (9); regulation of mitotic cytokinetic process (24); positive regulation of mitotic cytokinesis (19)
